Set: defecation cycle temperature compensation variant WBPhenotype:0001791
Species: Caenorhabditis elegans
Database: WormEnrichr library Phenotypes WormBase 2018
Set type: genes associated with a phenotype

Genes (10):
- dec-1
- dec-10
- dec-11
- dec-12
- dec-7 (Defecation cycle abnormal dec-7)
- dec-9
- flr-3
- flr-4 (Serine/threonine-protein kinase flr-4)
- itr-1 (Inositol 1,4,5-trisphosphate receptor itr-1)
- unc-16 (JNK-interacting protein)
